Organism: Homo sapiens
Source: CellMarker 2.0
Tissue: Undefined
Condition: Ewing's Sarcoma

Marker genes (1):
- PROM1 (prominin 1): reported as CD133; review (PMID 21125672)

Cell type: Cancer stem cell, Undefined, Ewing's Sarcoma
Papers: Cancer stem cells: problems for therapy?. The Journal of pathology 2010 (PMID 21125672)
